GO term: isomerase activity
Species: Candida albicans SC5314
Database: Gene Ontology annotations
Description: Catalysis of the geometric or structural changes within one molecule. Isomerase is the systematic name for any enzyme of EC class 5.
Identifier: GO:0016853
Parent terms: is a catalytic activity
Child terms with annotated genes: racemase and epimerase activity (4); cis-trans isomerase activity (12); intramolecular oxidoreductase activity (16); intramolecular transferase activity (17); intramolecular lyase activity (2); macromolecular conformation isomerase activity (69)
Aspect: molecular function
Evidence codes: IEA electronic annotation

Genes annotated directly (2):
- CAALFM_C306730WA (uncharacterized protein): enables, IEA
- CAALFM_C501230CA (glucose-6-phosphate 1-epimerase): enables, IEA

Further genes annotated to more specific terms (118):
- CAALFM_C305550CA (uncharacterized protein)
- GAL10 (bifunctional UDP-glucose 4-epimerase/aldose 1-epimerase)
- CAALFM_CR00060CA (uncharacterized protein)
- CYP5 (peptidylprolyl isomerase family protein)
- ERG7 (lanosterol synthase)
- CAALFM_CR02970CA (TFIIH/NER complex ATPase/helicase subunit)
- CAALFM_C208740WA (uncharacterized protein)
- CAALFM_CR08670CA (uncharacterized protein)
- TRP1 (phosphoribosylanthranilate isomerase)
- CAALFM_C102100WA (uncharacterized protein)
- CAALFM_C300950CA (peptidylprolyl isomerase)
- PIF1 (DNA helicase)
- CAALFM_C307490WA (phosphoribomutase)
- CAALFM_C406950WA (pseudouridine synthase)
- PMM1 (phosphomannomutase)
- KIP1 (Kip1p)
- RPT2 (proteasome regulatory particle base subunit)
- PDI1 (protein disulfide isomerase)
- SKI2 (SKI complex RNA helicase subunit)
- RPT4 (proteasome regulatory particle base subunit)
- TIF11 (Tif11p)
- TPI1 (triose-phosphate isomerase)
- DYN1 (dynein heavy chain)
- PGM2 (phosphoglucomutase)
- MYO5 (myosin 5)
- CYP1 (peptidylprolyl isomerase)
- PR26 (proteasome regulatory particle base subunit)
- IDI1 (isopentenyl-diphosphate delta-isomerase)
- RPT6 (proteasome regulatory particle base subunit)
- SUB2 (ATP-dependent RNA helicase)
- CAALFM_C305160CA (putative ATP-dependent RNA helicase)
- CDC47 (DNA replication licensing factor MCM7)
- CAALFM_C304230WA (DEAH-box RNA-dependent ATPase)
- CAALFM_C700150WA (ribulose-phosphate 3-epimerase)
- CAALFM_C301140WA (uncharacterized protein)
- MYO2 (myosin 2)
- RAD3 (TFIIH/NER complex ATP-dependent 5'-3' DNA helicase subunit)
- CAALFM_C307940WA (uncharacterized protein)
- GPM2 (Gpm2p)
- CAALFM_C110620WA (pseudouridine synthase)
- CAALFM_C601040CA (RNA helicase)
- CAALFM_CR02590CA (DEAH-box RNA helicase)
- TOP1 (DNA topoisomerase 1)
- TRP3 (bifunctional anthranilate synthase/indole-3-glycerol-phosphate synthase)
- ESS1 (peptidylprolyl isomerase)
- INO1 (inositol-3-phosphate synthase)
- CDC54 (MCM DNA helicase complex subunit)
- HMI1 (ATP-dependent 3'-5' DNA helicase)
- CAALFM_C107570CA (uncharacterized protein)
- KIP2 (Kip2p)
- TOP2 (DNA topoisomerase 2)
- CAALFM_C405640CA (1-(5-phosphoribosyl)-5- ((5-phosphoribosylamino)methylideneamino)imidazole-4-carboxamide isomerase)
- CAALFM_C602350CA (pseudouridine synthase)
- PGI1 (glucose-6-phosphate isomerase)
- MCM2 (MCM DNA helicase complex subunit)
- SEN1 (putative DNA/RNA helicase)
- MYO1 (myosin 1)
- KIP4 (Kip4p)
- NAM7 (ATP-dependent RNA helicase)
- CAALFM_C114050CA (ATP-dependent 3'-5' DNA helicase)
- RPT1 (proteasome regulatory particle base subunit)
- CAALFM_C103260WA (ssDNA-dependent ATPase)
- CPR6 (peptidylprolyl isomerase)
- CAALFM_C113260WA (peptidylprolyl isomerase family protein)
- PMI1 (mannose-6-phosphate isomerase)
- AGM1 (phosphoacetylglucosamine mutase)
- DBP2 (DEAD-box ATP-dependent RNA helicase)
- SPO11 (Spo11p)
- CAALFM_C209620WA (protein disulfide isomerase)
- RVB2 (RuvB family ATP-dependent DNA helicase reptin)
- KIP3 (tubulin-dependent ATPase)
- CPR3 (peptidylprolyl isomerase)
- CAALFM_C201240CA (uncharacterized protein)
- CAALFM_C107050CA (ATP-dependent 5'-3' DNA helicase)
- CAALFM_C303830WA (peptidylprolyl isomerase)
- PUS4 (pseudouridine synthase)
- CAALFM_C200410CA (ATP-dependent RNA helicase)
- CAALFM_CR06680CA (RNA helicase)
- DBP3 (RNA-dependent ATPase)
- BRR2
- TIF3 (Tif3p)
- FAL1 (ATP-dependent RNA helicase)
- ERG2 (C-8 sterol isomerase)
- SMC2 (condensin subunit)
- CAALFM_C304740CA (DNA topoisomerase 3)
- PHA2 (prephenate dehydratase)
- RKI1 (ribose-5-phosphate isomerase)
- SGS1 (ATP-dependent DNA helicase)
- MCM3 (MCM DNA helicase complex subunit)
- CAALFM_C204110WA (uncharacterized protein)
- MPH1 (3'-5' DNA helicase)
- CDC46 (MCM DNA helicase complex subunit)
- SMC4 (condensin subunit)
- RBP1 (peptidylprolyl isomerase)
- RIB2
- CAALFM_C703400CA (ATP-dependent RNA helicase)
- DED1 (DEAD-box ATP-dependent RNA helicase)
- ARO7 (chorismate mutase)
- RRD1 (peptidylprolyl isomerase)
- CAALFM_C306830CA (putative helicase)
- MCM6 (MCM DNA helicase complex subunit)
- KAR3 (Kar3p)
- PUS7 (pseudouridine synthase)
- GPM1 (phosphoglycerate mutase)
- DNA2 (bifunctional ATP-dependent DNA helicase/ssDNA endodeoxyribonuclease)
- RPT5 (proteasome regulatory particle base subunit)
- RVB1
- CAALFM_C103790CA (peptidylprolyl isomerase)
- CAALFM_C305010CA (DNA helicase)
- CAALFM_C301560WA (DEAH-box ATP-dependent RNA helicase)
- ECI1 (dodecenoyl-CoA isomerase)
- CAALFM_C102220CA (NADHX epimerase)
- CAALFM_C201160WA (S-methyl-5-thioribose-1-phosphate isomerase)
- DBP5 (ATP-dependent RNA helicase)
- YTA6 (putative AAA family ATPase)
- CAALFM_C501610WA (pseudouridine synthase)
- PRP22 (DEAH-box ATP-dependent RNA helicase)
- YCG1 (condensin subunit)
